Organism: Mus musculus
Source: CellMarker 2.0
Tissue: Stomach
Condition: normal

Marker genes (1):
- Cd3e (CD3 antigen, epsilon polypeptide): reported as CD3; experiment (PMID 32891625)

Cell type: T cell, Stomach
Cell Ontology: CL:0000084
Papers: Group 2 Innate Lymphoid Cells Coordinate Damage Response in the Stomach. Gastroenterology 2020 (PMID 32891625)
